# sodium ion import across plasma membrane

Organism: Drosophila melanogaster
Source: Gene Ontology annotations
Aspect: biological process
Evidence codes: IBA biological aspect of ancestor

The directed movement of sodium ions from outside of a cell, across the plasma membrane and into the cytosol.

Genes annotated directly (2):
- Nhe2 (Na[+]/H[+] hydrogen exchanger 2): involved in, IBA
- Nhe3 (Na[+]/H[+] hydrogen exchanger 3): involved in, IBA

Identifier: GO:0098719
Synonyms: sodium import; sodium ion import into cell
Parent terms: is a sodium ion transmembrane transport; is a inorganic cation import across plasma membrane
